psychological distress
Homo sapiens, Enrichr library DisGeNET

Set type: genes associated with a disease
Resource: https://www.disgenet.org

Genes (15):
- SYNJ2 (synaptojanin 2)
- GSTM1 (glutathione S-transferase mu 1)
- FAP (fibroblast activation protein alpha)
- SLC35G1 (solute carrier family 35 member G1)
- HLA-DRB1 (major histocompatibility complex, class II, DR beta 1)
- CDKN2A (cyclin dependent kinase inhibitor 2A)
- SLC6A4 (solute carrier family 6 member 4)
- PLXNA2 (plexin A2)
- SAT1 (spermidine/spermine N1-acetyltransferase 1)
- COMT (catechol-O-methyltransferase)
- ADRB2 (adrenoceptor beta 2)
- RBM45 (RNA binding motif protein 45)
- BRCA2 (BRCA2 DNA repair associated)
- BRCA1 (BRCA1 DNA repair associated)
- NOS1 (nitric oxide synthase 1)
